cortisol metabolic process
Bos taurus, Gene Ontology annotations

The chemical reactions and pathways involving cortisol, the steroid hormone 11-beta-17,21-trihydroxypregn-4-ene-3,20-dione. Cortisol is synthesized from cholesterol in the adrenal gland and controls carbohydrate, fat and protein metabolism and has anti-inflammatory properties.

Identifier: GO:0034650
Synonyms: cortisol metabolism
Parent terms: is a glucocorticoid metabolic process; is a primary alcohol metabolic process; is a ketone metabolic process; is a olefinic compound metabolic process; is a tertiary alcohol metabolic process
Aspect: biological process
Evidence codes: IBA biological aspect of ancestor; IEA electronic annotation

Genes annotated directly (1):
- HSD11B2 (hydroxysteroid 11-beta dehydrogenase 2): involved in, IEA

Genes annotated directly: involved in, IBA (4):
- CYP11B1 (cytochrome P450, subfamily XI B, polypeptide 1)
- F1MU47
- LOC787628 (cytochrome P450 11B1, mitochondrial)
- CYP11A1 (cytochrome P450 family 11 subfamily A member 1)
